Spinocerebellar ataxia type 38 ORPHA:423296
Homo sapiens, Enrichr library Orphanet Augmented 2021

Set type: genes associated with a disease
Resource: http://www.orphadata.org/

Genes (101):
- NEMP1 (nuclear envelope integral membrane protein 1)
- EXOC2 (exocyst complex component 2)
- POT1 (protection of telomeres 1)
- C5orf15 (chromosome 5 open reading frame 15)
- RECQL (RecQ like helicase)
- OSTC (oligosaccharyltransferase complex non-catalytic subunit)
- LYSMD3 (LysM domain containing 3)
- ARHGAP19 (Rho GTPase activating protein 19)
- MANEA (mannosidase endo-alpha)
- ACTR3 (actin related protein 3)
- ATP11C (ATPase phospholipid transporting 11C (ATP11C blood group))
- SNW1 (SNW domain containing 1)
- RPA2 (replication protein A2)
- SLC71A1 (solute carrier family 71 member 1)
- ZNF134 (zinc finger protein 134)
- DDX3X (DEAD-box helicase 3 X-linked)
- HLTF (helicase like transcription factor)
- RNF138 (ring finger protein 138)
- EEF1A1 (eukaryotic translation elongation factor 1 alpha 1)
- ADSS2 (adenylosuccinate synthase 2)
- API5 (apoptosis inhibitor 5)
- CUL4B (cullin 4B)
- TXNDC12 (thioredoxin domain containing 12)
- UMAD1 (UBAP1-MVB12-associated (UMA) domain containing 1)
- CCT8 (chaperonin containing TCP1 subunit 8)
- RIMOC1 (RAB7A interacting MON1-CCZ1 complex subunit 1)
- VAMP7 (vesicle associated membrane protein 7)
- SACM1L (SAC1 like phosphatidylinositide phosphatase)
- ZNF569 (zinc finger protein 569)
- PPP6C (protein phosphatase 6 catalytic subunit)
- HNRNPC (heterogeneous nuclear ribonucleoprotein C)
- SLC71A2 (solute carrier family 71 member 2)
- GOLGA7 (golgin A7)
- SRP72 (signal recognition particle 72)
- CMTM6 (CKLF like MARVEL transmembrane domain containing 6)
- LBR (lamin B receptor)
- TRAM1 (translocation associated membrane protein 1)
- PTGES3 (prostaglandin E synthase 3)
- GOLT1B (golgi transport 1B)
- C4orf46 (chromosome 4 open reading frame 46)
- BBS10 (Bardet-Biedl syndrome 10)
- TMED7 (transmembrane p24 trafficking protein 7)
- BZW1 (basic leucine zipper and W2 domains 1)
- XRN2 (5'-3' exoribonuclease 2)
- ELMOD2 (ELMO domain containing 2)
- COMMD2 (COMM domain containing 2)
- MIS12 (MIS12 kinetochore complex component)
- NFYA (nuclear transcription factor Y subunit alpha)
- C6orf62 (chromosome 6 open reading frame 62)
- PRPS1 (phosphoribosyl pyrophosphate synthetase 1)
- SRP54 (signal recognition particle 54)
- MMGT1 (membrane magnesium transporter 1)
- NIPA2 (NIPA magnesium transporter 2)
- ZNF304 (zinc finger protein 304)
- SRP9 (signal recognition particle 9)
- RAB28 (RAB28, member RAS oncogene family)
- UBA3 (ubiquitin like modifier activating enzyme 3)
- GDI2 (GDP dissociation inhibitor 2)
- HSPA13 (heat shock protein family A (Hsp70) member 13)
- PPT1 (palmitoyl-protein thioesterase 1)
- ARPC3 (actin related protein 2/3 complex subunit 3)
- PGD (phosphogluconate dehydrogenase)
- MTPN (myotrophin)
- UBLCP1 (ubiquitin like domain containing CTD phosphatase 1)
- SELENOF (selenoprotein F)
- NCBP2 (nuclear cap binding protein subunit 2)
- KCTD20 (potassium channel tetramerization domain containing 20)
- PAK2 (p21 (RAC1) activated kinase 2)
- NUDT5 (nudix hydrolase 5)
- MGAT2 (alpha-1,6-mannosyl-glycoprotein 2-beta-N-acetylglucosaminyltransferase)
- DDX50 (DExD-box helicase 50)
- TAF9B (TATA-box binding protein associated factor 9b)
- AP3M1 (adaptor related protein complex 3 subunit mu 1)
- ELOVL5 (ELOVL fatty acid elongase 5)
- AKIRIN1 (akirin 1)
- SPCS3 (signal peptidase complex subunit 3)
- NXT2 (nuclear transport factor 2 like export factor 2)
- NUP153 (nucleoporin 153)
- CGGBP1 (CGG triplet repeat binding protein 1)
- TCEA1 (transcription elongation factor A1)
- POLR2B (RNA polymerase II subunit B)
- SSR1 (signal sequence receptor subunit 1)
- COPB1 (coat protein complex I subunit beta 1)
- GOLPH3 (golgi phosphoprotein 3)
- FADS1 (fatty acid desaturase 1)
- CAPZA1 (capping actin protein of muscle Z-line subunit alpha 1)
- NSL1 (NSL1 component of MIS12 kinetochore complex)
- RAB8B (RAB8B, member RAS oncogene family)
- HMGN4 (high mobility group nucleosomal binding domain 4)
- CNOT8 (CCR4-NOT transcription complex subunit 8)
- PSMD10 (proteasome 26S subunit, non-ATPase 10)
- ZMPSTE24 (zinc metallopeptidase STE24)
- CDC23 (cell division cycle 23)
- METTL4 (methyltransferase 4, N6-adenosine)
- AIDA (axin interactor, dorsalization associated)
- MARCHF7 (membrane associated ring-CH-type finger 7)
- MAPRE1 (microtubule associated protein RP/EB family member 1)
- HNRNPK (heterogeneous nuclear ribonucleoprotein K)
- NUS1 (NUS1 dehydrodolichyl diphosphate synthase subunit)
- GABPA (GA binding protein transcription factor subunit alpha)
- EXOC5 (exocyst complex component 5)
